UBR2 (Saccharomyces cerevisiae): relations recorded in curated interaction databases

UBR2 interacts with CCR4 (BioGRID) [PMID 29158339]; DET1 (IntAct/BioGRID) [PMID 16554755]; DSN1 (BioGRID) [PMID 21107429, 23408894, 23636741, 27156448]; NDC80 (BioGRID) [PMID 23408894]; NSL1 (BioGRID) [PMID 23408894]; NUF2 (BioGRID) [PMID 23408894]; SPC24 (BioGRID) [PMID 23408894]; SPC25 (BioGRID) [PMID 23408894]; SSA1 (IntAct) [PMID 19536198]; SSA2 (IntAct) [PMID 19536198]; UBA1 (IntAct) [PMID 18070918].